RAD21 (RAD21 cohesin complex component) (part 1 of 14)
Homo sapiens, GTRD 20.06

Method: at least one ChIP-seq meta-cluster of the factor in the promoter, -1000 to +100 bp from the transcription start site

Bound genes (34951):
ENSG00000278886, AC106732.1, RPEP6, EIF3I, CD72, ADGRF4, OSBPL3, PLEKHS1, AC004817.2, THSD4, AC025580.3, VEPH1, ENSG00000227790, SLC52A1, H4C6, PIWIL4, ARIH2OS, AC064801.1, ENSG00000271063, LOC124902439, OVCH1, RPS7P4, MICAL2, HMGN1P16, MIR4421,
NACAD, YPEL3, TMEM154, CD33, S100A12, LY6G5C, LOC101927495, RPL7P10, ENSG00000251675, STOM, ENSG00000278949, ENSG00000237276, PAEP, CPEB1-AS1, ENSG00000246889, SPINT1-AS1, ANKRD52, LOC105372132, Z97353.2, ENSG00000213045, SFPQP1, S100A4, LINC00880, NTSR1, TSPAN7,
TSPY26P, TNFSF8, AP001267.2, ENSG00000251666, AGPAT4, RPL31P63, AF186192.3, AL133453.1, CTNNBIP1, DYRK1B, C1orf162, LINC02514, SDAD1, ENSG00000259592, YJU2B, ARFGAP1, INTS12, IL11RA, RHOB, RNU2-11P, ENSG00000258373, ENSG00000232768, DACT1, SLC25A1P5, MERTK,
AL133320.2, ENSG00000253374, HTATSF1, PVR, AC023790.2, BRD7, RRN3P1, LINC01716, LBX2, BNC2-AS1, LINC01815, RN7SKP140, ENSG00000233639, C9orf85, SMAD5, LINC02554, HHEX, ENSG00000258581, PCP4, SNX29P2, STK38, ENSG00000223455, SLC12A9, SALL4, MAPK3,
ZNF426, NBPF1, ENSG00000255489, KIF27, DND1, ABHD14B, WDR82, PLEKHG4, ENSG00000251396, ENSG00000276868, ENSG00000237460, ENSG00000249215, NCOA1, CAVIN1, KRT38, CCZ1B, AC087516.1, NAT2, MRTFB, MTCO2P21, U2SURP-AS1, AC007731.3, CUL7, PHPT1, AC211433.2,
AC100863.1, MIR5787, AC008894.1, AC009159.1, SPG11, LOC102723324, FGF14-IT1, AC012150.1, UCA1, LINC01531, VANGL2, ENSG00000172746, STIM1, COX6A1P4, PLXNC1, RPS10P3, TSKU-AS1, GPC5, NBN, CTNNA3, ENSG00000280166, PDZK1, ZIC2, AC005008.2, ENSG00000251291,
ENSG00000255109, ZFTA, GPATCH1, TRIL, CRLS1, LY6S-AS1, MIR4258, LINC01495, PPM1L, BAG5, REXO1, B4GAT1-DT, AC000068.3, STX11, ZNF439, ENSG00000262870, AC126773.3, CLPS, TMPRSS7, CCN3, ALOX12P2, ANKLE2, ACTG2, RAP2B, MANBA,
MIR3195, SH3BGRL2, GALT, ENSG00000280426, PRNP, ZNF777, PNPO, ENSG00000248752, NUTM1, LEPR, RNU6-908P, ZNF850, KCNH7-AS1, RPL7P60, STK17A, NTN3, CASC23, LOC124902013, H3P11, UBE2M, LOC400627, SNORD55, LINC02671, ENSG00000218073, AC067969.2,
AC099328.2, THSD1, ENSG00000260687, GAS8-AS1, CARD10, ASPSCR1, NAV3, ADAMTS2, GPAT3, ARMC8, MIR4268, CCR1, ENSG00000235009, NLGN3, ENSG00000280047, SLC5A6, LOC100420424, ZKSCAN8, NDUFV2-AS1, UNC79, TNP1, ARL5B, ZNF596, ENSG00000237775, ENSG00000229112,
TOMM22, AKIP1, MT-TD, DNAI1, IFT81, GNAZ, AC243960.3, TRAF3, RN7SL635P, TAPT1-AS1, WDR46, COCH, PIGB, ENSG00000232725, MIR5197, TENT5B, IGSF10, ENSG00000274170, UGT2B7, AC079352.1, TAOK1, ENSG00000235790, RNF212B, LRP5L, BCL2L14,
B3GALT5, TXNL4B, ENSG00000226268, GNE, VOPP1, ZFAND6, TCP11L1, ENSG00000240761, SPSB3, ENSG00000265179, STX12, RNU4-71P, RAB9A, PRRX2, CKAP4, NRXN1-DT, CFAP299, TEX2, ENSG00000271200, AL161421.1, LINC01648, IL18R1, A1BG, BISPR, FBXL14,
SFT2D2, EPHB3, SUPT20H, MTX2, AC006974.1, ENSG00000279699, LRRC37A6P, ZNF554, ENSG00000274934, FZD6, PRKAG3, KDM4F, NEDD8, AL359551.1, ZNF132, KIAA2013P1, ENSG00000235763, CCL15, AL008721.2, MAPK9, SACK1H, YME1L1, APOC3, C1GALT1C1L, BET1,
ECRG4, ENSG00000279061, NHLRC4, AC020934.2, DAB2IP, KMT2C, AC090193.1, ATP1A1, ENSG00000280717, CYP1A1, ENSG00000267383, ENSG00000261779, TLE6, EEF2, ENSG00000270402, FBXL22, MYH9, NT5E, CYMP, DYRK3, IGF2-AS, FGF12-AS1, HPS3, S100A10, SNRPA1,
CASP8AP2, RNU6-272P, RNU6ATAC11P, GP5, ENSG00000249085, FBXL13, ZPLD2P, WFDC9, CALU, ANXA2R-AS1, CTNNA1-AS1, RPL17P44, ENSG00000180071, AP000821.1, LUARIS, REXO2, C20orf203, RASSF2, SLC4A1, DDIT4-AS1, FGFR1, CPXM2, FTO, YY1AP1, PHB2,
ENSG00000254596, AL009181.1, ENSG00000262561, R3HCC1L, ENSG00000223559, HLA-DPB1, RAD9B, ZNF502, TMEM147-AS1, ENSG00000273674, MFGE8, PRKG2, TOMM34, CABLES1, ENSG00000280194, RPL7AP6, AC002480.2, DNASE2, GSPT2, TMEM275, MIR194-1, RPL8P4, RPS8P9, CRIPTO3, LZIC,
TMEM109, TRAV12-2, PRR11, PHF2, ENSG00000279306, LPL, MPV17L2, UBA52P9, GAN, HSD17B11, ENSG00000237265, DDC-AS1, ABCC5-AS1, ENSG00000213540, ACP6, AC109464.2, AL049833.1, DUSP26, MYD88, VPS51P19, BLOC1S5, FGR, ENSG00000272762, FCF1P4, ENSG00000197376,
ZBTB7C, NELFCD, ENSG00000232063, CACUL1, AC091951.2, IGHJ4, RCSD1, TMEM98, KCNJ10, IL4R, RAB2B, MIR4299, GAMTP2, AC023830.2, ENSG00000224183, FAM50B, ENSG00000159247, SFSWAP, AURKAIP1, SLC43A2, ENSG00000255502, PLCG1-AS1, AC008080.3, ACSBG2, SNORA22C,
SQSTM1, RNA5SP155, LOC100129573, ENSG00000241984, NCF4-AS1, AFG3L1P, NLRP12, SLC35A3, AC124290.2, ATXN2L, MCM8, ASRGL1, PER3, KRTAP1-3, MYH11, THBS2, TIMP4, MANEALP1, AC245036.5, ENSG00000236857, ENSG00000279811, LMOD1, ENSG00000235102, RNU6-790P, AC114939.1,
TRAV6, ENSG00000267220, APBB3, AC025754.1, ENSG00000279905, ENSG00000263017, ENSG00000236136, MIR6826, ENSG00000279541, LOC105376034, ENSG00000229217, ENSG00000200091, RPL23AP74, AF235103.1, SLC25A6P3, CYP8B1, TULP4, LOC646828, SNORA64, PER1, AC008525.2, AC123786.1, AL358613.2, GRID2IP, ANKRD37,
LINC03082, ZSCAN12, KCND3-AS1, ENSG00000223612, G6PD, WDFY3-AS2, MIEF2, CCL16, LINC01586, AL391863.1, RN7SKP192, KARS1P2, TROAP, LOC105376314, TNIK, POP5, KLK10, ZNF566, PLEKHG7, ENSG00000267280, ENSG00000233255, SNORA20B, COL4A5, MARF1, AC027018.1,
THSD4-AS1, ENSG00000255166, ENSG00000270549, AC023302.1, SLC75A1, ENSG00000248511, RPL31P23, BBC3, TRIM45, SNORA74C-1, AC008982.2, GABPA, AL117378.1, IGFL4, HOXC5, ENSG00000253794, MGAT1, LOC100418965, H3P1, ENSG00000186493, ENSG00000253125, SFN, ENSG00000267685, PYURF, ENSG00000234060,
OXLD1, ENSG00000249257, RNA5SP493, C6orf120, GHDC, SMARCC2, CRP, ENSG00000230658, TTBK1, DNAJB8-AS1, PCDHGA8, AC108463.2, AQR, EIF4EBP2, ENSG00000214192, ENSG00000253570, PPP1R3G, FRYL, AL157834.1, ENSG00000280034, ACP5, AL121970.1, SGCG, ALAD, ARL3,
GPR135, HSP90AB3P, FOXF1, OR2S2, MIGA1, ENSG00000253455, LINC03235, MIR5192, RNY4P3, ENSG00000279557, ENSG00000250362, FFAR4, CDKN2B-AS1, MAPKAPK3, LIPG, HAUS6, ENSG00000265545, SEMA3F, MMP15, PKN2-AS1, SMUG1, DOHH, LINC02900, GDPD5, ENSG00000205534,
MIR1273H, LARS2, ENSG00000227468, AP001178.1, NPHP4, SNIP1, ENSG00000270149, ENSG00000279576, MIR6892, LINC02991, APLP2, ARID3C, MRPL53, AC008736.2, PTHLH, AC020910.5, CDKN2D, ENSG00000239293, ANXA1, FUOM, EIF3L, ENSG00000281420, ZNF273, FAM177B, PHRF1,
SF1, ENSG00000213785, RPS20P20, RN7SKP96, LRRK1, PPP2R5E, ZNF100, LINC02078, GJB1, ENSG00000230647, CFAP44, BRIP1, AC005544.2, TRIM26BP, PGAM4P2, ENSG00000258754, IPCEF1, AL031768.1, TWSG1-DT, ENSG00000228372, PARAIL, ENSG00000283467, ENSG00000256221, CXXC4-AS1, ENSG00000280140,
AC073409.1, TSPYL1, ENSG00000255864, TBC1D8, HMGB1P44, ARPC4, STX10, AC018904.2, AC006299.1, RN7SL769P, NDUFV2, ENSG00000257985, TMPRSS5, SPA17, DUSP7, KRI1, AC091979.2, RAP2C, PSD4, MANF, AC092567.1, GNPTG, TPM1, DNAH17, LCN10,
AC005722.4, IRF4, FKBP1C, LINC01134, CD300LB, ENSG00000254979, KPRP, LINC03033, LINC01252, ENSG00000234518, EPHA1-AS1, ENSG00000237436, RPS2P1, KRT10-AS1, ENSG00000274024, BICD1, AL132712.1, ENSG00000276784, AL136460.1, ENSG00000253845, ENTPD3-AS1, LINC02542, LINC02633, AC079793.1, MOSMO,
NPL, DMGDH, AC090791.1, ENSG00000279404, PGAM1P13, AC034195.1, NBPF9, HERPUD2-AS1, ITGB1, LINC00383, TAS1R3, ACYP2, ENTR1, RN7SL716P, TRAV13-2, ZNF266, INTS6L, ZYG11A, ZNF142, CTDP1, CD82, ENSG00000254465, ENSG00000237308, MIR4697HG, LRRIQ3,
ENSG00000271284, ENSG00000234206, NRXN1, ANXA8L1, ENSG00000279752, AC116096.1, MIR548P, AC004160.2, AC008738.3, ENSG00000275613, AL592164.1, ABCG1, CNDP1, ENSG00000234016, DNAJC3, LOC124909376, AC090150.2, SNAP25-AS1, PITPNM2, D21S2088E, ENSG00000266955, CXCL1, HOXD13, RPS2P17, AL162497.1,
ZC3H12C, TRAPPC3, ENSG00000244653, CD1E, ADAD1P2, ENSG00000279183, TRBV23-1, ARMC7, FCHSD1, AC012668.2, SLC37A3, ENSG00000168852, AC096669.1, RN7SL598P, KLK7, AC139530.1, SNORD73B, ZNF543, ZNF639, MYCNUT, GLUL, PSG11, ENSG00000214145, ENSG00000223734, ENSG00000245768,
MAP1LC3B, MBL1P, ENPP7P14, ENSG00000261442, AL355075.4, ZNF343, ENSG00000255725, C6orf89, RASD1, GALNT6, PCID2, ENSG00000234476, SH2B2, RPS18P3, RBM27-POU4F3, C16orf95-DT, MST1, ENSG00000232259, RN7SKP266, LINC02583, AC091705.1, CDC42BPG, ENSG00000260688, ENSG00000255790, DACT2,
YIPF4, AC093904.1, LINC00484, DEFA7P, KIAA1191P2, ZNF383, LINC01654, ZNF668, BCL2L2-PABPN1, SLC6A17, SLC71A1, COQ8B, LOC102724849, ENSG00000278860, ENSG00000267149, AC015795.1, AC104187.1, MYO1B-AS1, ABCC6, EN2, AC092675.1, CASS4, MIR1915, SPATA31D1, GXYLT1P5,
ENSG00000264545, BROX, PGBD1, PAK4, LOC100133029, SRP14P3, SCX, ATP6V1FP1, MIR32, ENSG00000230555, REXO5, REPS1, KDM4A, NCSTN, AP4E1, NSDHL, AC021594.2, ENSG00000280365, ABCA12, BHLHE41, GLIS2-AS1, RPLP0P12, ENSG00000224943, ECE2, TRMT10A,
ENSG00000254297, LGR6, LOC101928924, HYCC2, LOC102724323, VCAN-AS1, LINC03041, SLC34A2, ENSG00000227817, AJ239318.1, JAKMIP2, ENSG00000228217, NEMP1, AJ011931.1, ENSG00000241143, AL669970.2, MIR1302-8, LOC124900555, PLPPR3, ASIC1, LOC105372558, SLC25A11, CLPTM1, ALPP, H3-5,
USP2-AS1, LGR4-AS1, CRYBG1, WDHD1, RPS23, EEF1A1P46, AC005520.5, ENSG00000258998, AC006116.7, DDX47, KRT72, CIBAR1-DT, LARGE1, RNU6-1201P, ENSG00000248796, LINC00562, ENSG00000230515, GLUD2, PTP4A1P3, UBAP1L, UBALD1, CST12P, ASIC3, TMEM250, RPL10P12,
FAF1-AS1, ENSG00000270084, PREPL, AC006483.2, PCDH17, CACNA1B, LOC105374308, ENSG00000239517, AQP11, RBBP4, PACRGL, ENSG00000233328, RAET1K, LIFR-AS1, HSPA1L, ENSG00000260971, KDM2B, LOC124902078, LRRTM1, MYBBP1A, CFAP263, ENSG00000260240, ENSG00000227069, PARD6B, CCDC22,
ZNF804A, ZBED2, KLF2, PPT2-EGFL8, RAB3IP-DT, AC068295.1, FOXD3, ENSG00000231441, AP1M2, AL139193.1, ENSG00000267241, LOC100533667, RNU6-8, RANBP10, RN7SL198P, MROH5, GTF2F2, MED8, ENSG00000259586, AC023403.1, UGT2B10, ENSG00000233098, ENSG00000235449, PAXBP1-AS1, SPCS3-AS1,
LIME1, REST, PRKCQ, ENSG00000230267, AC113607.1, MANEAL, AP3B1, NRF1, AL683807.2, LINC02389, TMEM115, ENSG00000269172, GSTM1, DHFR2, ENSG00000259236, PYCR3, UBBP4, RASGRF1, ENSG00000258090, BRDTP1, MIR122HG, GOLGA4-AS1, ENSG00000279491, KIAA0753, LINC02042,
SNORD33, OPRD1, ANKRD11, KLHL5, ENSG00000250860, NLGN1-AS1, MIR378A, PARG, DCUN1D4, ENSG00000279599, MIR3977, AC008764.5, SPOCK2, SMARCA5, CROCCP3, RTN3, TOPORS, MIR8059, EVPLL, ENSG00000272356, AP003071.1, ZNF276, HOXC8, AC009163.7, RPUSD2,
ENSG00000283525, CLEC3A, XAGE5, RBM39, LUM, UBE2E1, GK3, ALB, GJB4, ENSG00000224637, ENSG00000270775, SLC12A5, AC118658.1, SUCLG2, GFRA3, RIPPLY3, AC131649.1, RPL37P20, DHRS9, AC126755.3, CYP26A1, TRAPPC2B, MIR8075, ENSG00000279462, AC105275.2,
ENSG00000224367, ARL10, ENSG00000280326, ENSG00000275674, AL138760.1, PEX5L, PHGDH, AC025259.1, B3GALT5-AS1, ZNF416, URI1, AL122125.1, CCDC74BP1, ENSG00000219529, FBXW8, LRRN4, ENSG00000279421, LOC124900351, CLBA1, JPH3, CMTM7, SLC22A11, DYNLL1P6, IL7, ENSG00000254829,
SLC39A9, MB, ENSG00000267022, ENSG00000255052, AC016396.2, PSMC2P1, RN7SKP73, PTGDS, ENSG00000226900, PELP1-DT, AC024614.4, MIR200A, RPS8P8, NUTM2A-AS1, DNPEP-AS1, FAM76A, ENSG00000281205, WDR91, ENSG00000257599, ENSG00000277040, AC138207.1, ENSG00000268784, ZNF611, ZNF79, CCN2,
ENSG00000261356, NPB, ENSG00000280360, MAPT, QSER1, FAM169BP, FGFR4, IGSF5, PRDX5P1, MEOX2, RPL7L1P21, LOC105373643, RAB43, AC079322.1, TWIST2, AC007603.1, PCDHB18P, FAF1, ENSG00000279488, ENSG00000257364, SLC2A4RG, YJU2, ZNF521, AC016747.3, CD84,
UTS2R, CIMIP1, ENSG00000255551, OR2AE1, U4, TRANK1, SCNN1G, RBBP8NL, ENSG00000232925, CYP3A7-CYP3A51P, UQCR11, RNU6-789P, PLK5, EFHB, ENSG00000278650, RNU6ATAC29P, FNDC1-IT1, LOC124901859, FBXO42, AC119396.1, SLC27A4, LOC124900380, ENSG00000228181, DNAJB7, ENSG00000250587,
ENSG00000229046, KCTD1, LOC124900275, TRAV17, RNVU1-22, ZNF329, PSD2, RNU6-900P, TRIM62, RNU6-565P, FAM163A, SNORD101, PDCD4, FBXO31, ENSG00000272734, LINC01262, MIR659, AC104777.1, RPS4X, TSPYL2, IGFBP3, IFT46, LOC102724087, AC011611.2, RNA5SP492,
ERO1A, SEC24A, ZNF460-AS1, LNCPRESS1, ENSG00000278822, PDE2A-AS1, CFAP92, ENSG00000249282, ETV5, TRIM14, GPATCH3, LARP4B-DT, GRB14, MIR5695, RPL23AP89, AC005696.1, MACC1-AS1, WASF3, MOGAT3, TAF5L, ANXA2R, FABP7, CIITA, SLC8A2, LINC01224,
AC020559.1, MIR4638, MYBPH, LYSMD1, EMID1, KANK3, LOC100420845, CAPS, FREY1, RNF32-DT, ENSG00000250966, CCDC25, CFD, LOC124904154, MIR571, AL583722.2, SDCBP2, AC012409.1, CFH, LRP1, FUT9, CEMIP, SLIT1, ENSG00000259685, SYT6,
AC034154.1, SIRT1, YWHAQ, ENSG00000255883, MCOLN2, NUP153, LOC100132172, PRPSAP2, RNF212, AC091043.1, ENSG00000219608, NPY2R, ADGRB3, OTUD6B, IL20RA, PPP1R7, AC013448.1, AC135050.4, CFAP184-OT1, AC023310.4, SPDYA, AL358876.2, FLT3, RING1, LOC124900246,
EFL1, DGCR2, BPHL, AC124861.1, MRAP2, ENSG00000219784, ENSG00000197943, NTMT2, EML2-AS1, TMEM138, MCM10, AC073575.2, ENSG00000248138, NUTM2B-AS1, CYP17A1-AS1, LOC112268198, ENSG00000243930, TACR1, RAVER2, ENSG00000248705, AIDA, ENSG00000239556, FOXJ1, ENSG00000228420, TNS3,
MTERF1, AC090503.1, CASP4LP, APAF1, ENSG00000244642, ENSG00000237351, AC134312.6, ICE2, TMEM44, ENSG00000274717, SNHG32, ODF4, KIFBP, AC012322.1, ENSG00000259635, TUBA4A, ENSG00000233270, ENSG00000256725, ENSG00000224039, RPS4XP3, USH1C, WFDC13, CYB561D2, SNX17, EXO5,
ENSG00000234703, MIR941-4, ENSG00000256164, SGK3, AC013394.1, SLC11A1, BATF2, IGLV4-69, AC105415.1, ENSG00000283618, TXK, OR1X1P, LOC730098, PKN3, LOC124904411, ENSG00000257802, ENSG00000267360, GLDN, SUPT4H1, ENSG00000280028, DLGAP1-AS6, HNRNPUL2-BSCL2, ENSG00000225746, AC027601.3, AL161937.1,
ENSG00000139323, ENSG00000253954, TAFA2, ENSG00000228958, LOC105376292, AC147067.1, ENSG00000225690, GPAM, NFIB, ENSG00000226477, PGR, KRT16P1, AK3P4, KATNAL1, SNORD2, GRHL2-DT, PRSS3P3, ENSG00000229436, RPLP0P2, ZCCHC4, MYOT, ENSG00000279065, AL080251.1, TMPPE, DMP1-AS1,
MOG, EN1, RNU6ATAC8P, ENSG00000267852, LOC105370947, ENSG00000250600, MPIG6B, CXXC1P1, LINC03199, AL354984.2, OTP, ENSG00000280435, DCLRE1C, PITHD1, WT1-AS, TRBV8-1, SV2B, ENSG00000237653, PCDHGA3, LINC02425, RNU11-3P, ENSG00000243368, LINC02674, ZDHHC15, SEPTIN7,
AC093821.1, PDYN, NDUFS1, RNA5SP269, RNF14, AL451127.1, TEX22, LOC124900436, HOXA10-AS, LINC02016, AC087190.3, ENSG00000224458, PEDS1, TPD52L2, ENSG00000281267, RNU6-638P, AC116021.1, ENSG00000279593, ENSG00000251271, ENSG00000219926, GREM1-AS1, ENSG00000250349, C1QB, SPATA6, MAGI1-IT1,
ENSG00000282980, RNU7-40P, ENSG00000255257, CTRL, CFAP96, AL512643.1, ENSG00000244286, AC069185.1, NFX1, HIF1A, FLJ33534, ENSG00000239911, HSPB8, GNL3L, LEMD1-AS1, ENSG00000265342, KRT18P5, ENSG00000241859, TMC1, SFPQ, LINC01143, PRKY, AGAP12P, RCVRN, NOP14,
TP53RK, RPL31P43, ZNF334, IDH3G, FBXL9P, RPS23P10, DES, MIR4489, AK3P7, LOC100418888, BRD3OS, ENSG00000227540, AC007218.1, SYNE1-AS1, PINX1, EAF2, ENSG00000230157, TNFSF12-TNFSF13, ENSG00000231743, ENSG00000256566, CIC, ACTR5, REDIC1, ENSG00000250472, ENSG00000228122,
MARCHF6, ICAM3, AC068944.1, ZFPM1, CD63-AS1, INTS2, COMMD1, GPR176-DT, ATP6V0B, ENSG00000270688, MSI1, ENSG00000253477, TTLL12, ENSG00000215486, S1PR4, RWDD3, GDF5, AQP12A, RPL31P37, RNU6-919P, GIT2, AC105105.1, ENSG00000282278, RPL13, PDZRN3,
AC108462.1, TMEM39B, GINS3, SATL1, LINC02751, ENSG00000230337, RNF24, C14orf39, HLA-DRB6, GATAD1, RRS1, CYP4A11, MIR3939, LOC100419293, ENSG00000278967, LOC100131041, SLC35B3, NDN, GALNT2, LOC124906380, PCDH8, ENSG00000225155, PPIAP83, ENSG00000213433, AC005908.2,
ENSG00000236491, ENSG00000242292, ENSG00000254262, PRSS41, RNASE8, AL591167.1, TGFBR2, CTCFL, ARHGAP21, ENSG00000274503, APOH, PRIMPOL, AC090739.1, ANKS6, AC080162.1, ENSG00000214289, AC012213.4, SPTBN2, CENPS-CORT, ENSG00000235636, LOC100421465, METRNL, RNU7-66P, CTU2, CP,
GTPBP4, HM13-IT1, SEPTIN7P8, IGLV3-22, ADAM11, ENSG00000231793, ENSG00000267146, MIR5687, CELF5, ABHD4, ANXA6, PSMA5, NT5C1B, BRIX1, AC079610.1, POLR3B, ACBD7, IFT172, IKZF2, P2RX7, STON2, UXT, AZU1P1, L3MBTL2, XKR5,
DOLPP1, TUBB6, ZNF138, ENSG00000224946, ENSG00000258010, RNU6-450P, NUBP2, AL355596.1, ENSG00000280440, SMG8, BIRC8, GS1-24F4.2, RPS4XP5, ENSG00000216439, USP51, ENSG00000248222, ENSG00000227014, KCTD9, SNORD115-8, AL353770.4, COMMD3, WFDC3, IZUMO4, LAIR1, AC073263.2,
SLC15A3, ENSG00000229652, PHF5A, EZR-AS1, RNU6-1, ENSG00000230731, SPRY3, DNAAF6, ZNF25, RPL5P13, ENSG00000225292, ENSG00000232445, MESP1, CIAO3, SCRT2, ENSG00000235115, RASSF8-AS1, INPP4B, MTHFD2P7, DDB1, ENSG00000249453, AC103702.1, GUCY2C, ENSG00000200131, LMCD1,
ENSG00000258476, ASXL1, BAK1, LOC124900824, SRF, ENSG00000260275, H2BC9, CSTPP1, UNC5B, GTPBP1, ZNF169, ENSG00000272021, ARAP3, PSMC3, ENSG00000196096, AC021146.12, MSMO1, ENSG00000255669, CYS1, ZBTB20-AS4, DLX6, HELZ2, PLA2G4E-AS1, BIRC6-AS2, VWA5A,
MIR6775, AC023632.5, KDSR, ENSG00000280046, RIPOR2, ENSG00000270666, KHK, TAF8, ERVMER34-1, ENSG00000215023, ANKRD20A3P, TIMMDC1, MARCHF10-DT, RPP30, ENSG00000267334, AC117490.2, ENSG00000273860, XCR1, ENSG00000275908, SNORD1A, ENSG00000241434, BEX4, VIL1, TPX2, EBAG9P1,
AC004069.1, RN7SL159P, ENSG00000222024, ENTPD7, CMC1, AC011352.1, ENSG00000273701, ENSG00000252580, SLC47A2, ENSG00000223476, FGF16, ZBTB20-AS1, TRMT112P8, TGFBI, AL121894.2, ENSG00000131152, PURPL, LHFPL2, SPATA31B1P, LINC02259, AC016877.3, PPIAP50, PNMA3, COX19, PCBP2,
TCP1, ENSG00000258679, RUNX1T1, ALDH3B1, AP003064.2, SUSD2, MUL1, ENSG00000228218, AL844908.2, AL590714.1, MTND4LP23, ENSG00000230477, ENSG00000279001, EFNA5, ENSG00000228791, AC004597.1, PCOLCE-AS1, ENSG00000204399, ENSG00000279584, ENSG00000256745, CXCL3, FAAP20, MCOLN1, RNA5SP488, AC087623.3,
PPP2R2B, CASKIN1, ENSG00000242444, HGD, AC009097.3, PRR36, LOC105372035, VGLL3, ROPN1L, CTNND1, NUP98, RNU6-121P, ST6GALNAC6, AC007513.1, RN7SL838P, PGAM1P11, KANSL1, IFI27, AP003550.1, RNU6-25P, RPF1, SIGLEC11, TPM3, COQ10B, BCLAF1,
AC135050.3, ENSG00000214525, NSUN2, HMGB3P22, TMEM126B, PNPLA6, SLC4A10, ENSG00000227080, AC003009.1, RPL21P39, PSG2, ENSG00000278736, HS3ST5, RNU6-575P, PARP9, SSTR5, ENSG00000231466, AC104695.4, MIR4733, MIR512-2, ZNF114, MRPL2, LINC02386, ENSG00000280162, FAU,
ENSG00000262235, MADD, ENSG00000234502, ENSG00000221891, RHOBTB2-AS1, SH3YL1, HORMAD1, MIR30A, FERMT2, AL031775.1, ENSG00000256803, KCTD10, PSME2, TNK2, PKP1, AL645608.1, CD96, LOC124903574, HSPB3, SNTG2-AS1, ATAD3B, ENSG00000139656, RBM18, ENSG00000260165, PHACTR3-AS1,
RNU6-1023P, GAB2, MCMBP, AC010319.3, ENSG00000227177, ENSG00000203546, RPL22P3, AL049541.1, TRAF4, ENSG00000282989, KMT5AP3, AC112219.2, OLFML3, GPR27, ENSG00000283580, SLC12A4, ENSG00000229360, RBM22P13, C9orf78, ENSG00000279212, AKR1B15, KLRG1, AKR7A2, LINC03062, AP001099.1,
KCND1, AF123462.1, FGF9, FBXO10, VIT, LINC00857, ENSG00000225940, SRC, ZNF702P, MST1L, PRSS58, DHCR7, ENSG00000283411, ENSG00000248840, AC018635.2, AC018761.2, RPS6P1, TMEM203, TMEM97, DCK, RSRC2, RN7SL346P, LYST, CHEK2P2, RPS29P23,
HERC2, RIDAP1, AP003031.1, PAAF1, ENSG00000256500, NCBP2L, AC109347.2, DGKQ, FOXN1, ENSG00000225979, CALM2, APOLTP, NOTUM, FOXQ1, ENSG00000253798, MIR4708, EGFR, SUMO2, AL357832.1, NR1H4, ENSG00000275756, FLJ38576, VN1R28P, LRP12, MUC16,
AATBC, COL8A1, MIR3943, OR9A3P, ENSG00000260420, ENSG00000267228, MIR3147HG, AL645608.7, ENSG00000212051, FCRL4, IL22, AC019209.1, AURKC, MIR551A, AC007272.1, TMEM116, LOC100533653, PRELID1P7, MLLT10P2, PELP1, ACRBP, ENSG00000279126, PDIA6, MIR8079, SNORD100,
COX5A, CDCA7P1, STEAP2, LCORL, CXADR, SOX7-AS1, ENSG00000278987, FNBP1L, ENSG00000266003, ENSG00000249623, THAP4, LRIT3, ENSG00000267689, ENSG00000235278, LOC124905040, ARFGEF2, PTENP1-AS, INTS6, ENSG00000266913, ATP6V0A1, ENSG00000255563, PZP, TRAJ42, TMEM209, BCAP29,
INVS, TNFSF14, ENSG00000180867, AC010198.1, ENSG00000268293, TDRD9, AC091179.1, RNU6-991P, LONRF2, TPST1, ENSG00000279422, NDUFV2P1, LINC00622, GAK, DDT, ENSG00000260870, ENSG00000280000, UGGT1, PAX8, SGMS1, PRPF39, ZNF627, LINC02552, ENSG00000259450, ENSG00000279591,
SAMD9L, ZNF321P, CIMAP1D, ENSG00000253869, ZMPSTE24, NAGA, ENSG00000269921, VWC2L, LOC124902280, PRMT8, AC134312.3, ENSG00000283108, KLRC2, AC020922.3, ENSG00000255439, GPR82, PIANP, PKP4-AS1, ENSG00000228292, NIFKP2, ENSG00000239432, KRT8P12, OR6T1, SNORD116-6, MED25,
AP003419.3, TNKS2-DT, HIPK2, R3HDM2-DT, TSTD1, NAA35, OR51E2, KRT8P3, KCNJ4, ENSG00000224388, MAP4K1, AC138932.5, HLCS, ZNF630, UBXN1, MIR3158-2, NKAIN4, GSTO1, LOC101926907, AC008758.2, VN1R13P, ENSG00000221990, RHOU, ZNF286B, SNRPB,
ENSG00000228757, LSMEM1, ANKRD40, AP002812.5, LHX8, CACNB2, MAGEC3, AL390816.2, KRT18P26, ENSG00000254240, PIGU, DCP1B, RNU1-96P, ENSG00000255239, AC073657.1, AC021087.4, AC084809.1, SNX18P27, ATP11B, H3-3B, LOC100421202, NELL1, NACAP5, METTL25, COX7C,
ATF7IP, TPPP2, LOC124900267, SOX1, PUF60, BPIFA2, CD28, RPH3AL-AS1, PPP2R3A, RHOF, RN7SL83P, SPINK2, AL162386.2, LOC124900339, AC008667.4, ABCC8, DNAL4, LINC02470, MIR3663, IRF6, LINC02098, TRIM61, AP000911.1, MSTN, ENSG00000275693,
TTR, AC011287.2, GABRA2, ENSG00000278913, AC108037.1, POF1B, GABRA5, WNT10B, MMP8, ANKMY2, ENSG00000258571, ENSG00000259774, ENSG00000238061, FGFR3, TYMS, ASF1B, ENSG00000220370, ENSG00000236569, LINC01198, ENSG00000279880, TRAPPC3L, ENSG00000279362, COBL, MIR5684, ENSG00000240435,
MIR4310, ENSG00000157021, ENSG00000254562, MSI2-AS1, LOC100421259, ZNF37A, MSH5, AXIN1, SOWAHB, ENSG00000247311, ACTG1P12, ENSG00000262703, LOC100286997, KCNQ1, ZBTB16, AC084211.1, PLOD3, CCBE1, ENSG00000266473, ANKRA2, SNORD109B, APBB2, RPL17P36, LGALS8, DECR1,
ZNF317, RNU6-1208P, SNORA68B, AC007114.2, ENSG00000279339, SMAD1, ENSG00000269130, IGHV7-27, RPL34P35, POGLUT1, ENSG00000226557, CNTN2, AC095057.3, SPAAR, PCNA, ENSG00000261471, LOC100507562, ENSG00000224579, SLC35H1, MIR219A2HG, RN7SKP223, ENSG00000256028, LTBP4, CTAGE13P, AC134407.1,
RPS17P10, ENSG00000254373, OR7E23P, HOXC-AS1, NTRAS, GAS1, RPL21P123, CHLSN, MIR5588, ENSG00000228667, LINC01558, ENSG00000271849, ZFPM1-AS1, AC025822.2, AL034376.2, SERTAD2, AC115099.1, TRAJ30, ENSG00000248751, PHF6, ENSG00000254496, SUGT1P1, PKD2, ADH7, BIRC6,
AC111149.2, AC006960.2, RIPOR3, ENSG00000227589, AC125613.1, DNAJC19, GJA5, OPCML, LINC00863, TUBA4B, CCDC78, GPRIN1, C20orf204, PRADX, PDE4B, ARHGAP5, ENSG00000218027, KRTAP2-4, FOLH1, AC125421.2, ENSG00000255400, UQCC2, TAS2R41, IL5, AMDHD1,
ENSG00000251184, MIR4718, AL049569.1, TP53TG1, KREMEN1, CYP4A22, SHCBP1, ANKRD28, AC015802.5, SCGB1C2, SPTSSA, RNF20, LSM6, AC090517.2, UCK2, C12orf42-AS1, TFEC, ENSG00000279198, AUNIP, COLGALT1, ENSG00000262420, ENO1-AS1, RAB17, LOC124900212, ENSG00000254879,
ENSG00000273570, LINC03066, STAB1, C2orf69P4, ZNF587, ENSG00000274919, FAR2, EFCAB6-DT, LINC01990, AC090617.3, POGZ, ENSG00000267484, PJA2, AC131934.1, LOC105375303, SLC25A13, ENSG00000254182, TRIDDENT, KRTAP9-10P, FCRL4P1, CCDC194, SCARNA5, STC2, RHOBTB3, TREM1,
MIR1228, ENSG00000230769, GLA, AC027045.2, HTR6, RPS2P37, ATP10D, ST6GAL1, ENSG00000218459, NVL, ZNF224, ENSG00000272367, HSPA9, GUCY1B2, IER2, ENSG00000234477, AL359502.1, SRCAP-AS1, PKHD1L1, ENSG00000234680, MCM7, WWP2, ACIN1, PPFIBP1, RNU6-1309P,
AC100803.3, RPL31P22, SLC5A9, AL390856.1, PCGF3-AS2, CDC27, RN7SL496P, ENSG00000228620, MBTD1, AC006967.3, DLEC1, MITF, LINC02279, ENSG00000258790, ENSG00000224400, FKBP3, LINC00570, TBC1D22A, FLVCR1, AL390728.6, OR13D3P, PRDM1, SNORD14B, AC246787.2, PLCXD2,
CYP4A27P, KU-MEL-3, ENSG00000225039, RPS7P3, MT-ATP6, DSG2-AS1, OR1F2P, AL807761.3, MIR4512, ENSG00000232518, AP003025.1, POPDC1, MIR148A, ENSG00000236848, ENSG00000179362, CDRT8, AL020994.1, AF131215.6, NDUFV1, C11orf98, LOC100422513, BIN2, ENSG00000275437, ENSG00000203855, ENSG00000279432,
SKOR2, ENSG00000249577, DLG3, ENSG00000279266, AC066595.1, ENSG00000236347, PSMC6, ENSG00000228019, PDZD9, AC020928.2, ENSG00000213486, ENSG00000258404, LOC124905013, IDH3A, LINC02817, TSR2, EIF2AP4, HBG2, NUDT14, LINC02268, ELOA, LINC00970, TRIM46, MIR4643, GNS,
ENSG00000267477, MRPL57P1, CR392039.4, TRAJ2, ECH1, LINC01206, HNF4G, SPOCD1, HOXB8, APOA5, PMEL, NINJ1, ENSG00000235586, ENSG00000228466, RPL27AP3, SLC19A2, ENSG00000228685, ANKRD17-DT, LINC01770, ZNF345, RPL22P19, ZC3H6, RPL23AP8, HAS2-AS1, VN1R38P,
MTDHP2, TUBAP10, ENSG00000277782, ZNF106, TREML1, RASSF8, ZNF16, ENSG00000270954, ACTB, AC015936.2, LOC105370586, ALG12, SCD5, LOC105374645, PAFAH1B2P2, ENSG00000260914, SV2A, ENSG00000279193, ENSG00000281855, SALL2, DQX1, AC005529.1, TFAP2E-AS1, ENSG00000223867, RNU6-710P,
FTLP20, PACS2, ENSG00000253445, ABCB8, FAM86B3P, RRP8, ZNF575, TMEM221, AL136141.1, PDZPH1P, EML3, LINC01602, RPL21P21, TENM3, NPBWR2, COMMD5P1, PPP1R9A, PPIH, AL109811.4, EBAG9, BX539320.1, DLGAP1-AS5, RNU6-895P, ENSG00000224418, ENSG00000233099,
C19orf25, ENSG00000225138, PRECSIT, ENSG00000281674, ENSG00000236456, ENSG00000260255, PPP3R1, EPN2-AS1, ZNF580, ANKRD11-AS3, MIR4281, MMP11, RAB7A, ID2, ENSG00000227946, LOC388282, LONP1, ENSG00000230035, AC091588.2, AC062015.1, APBB1IP, CMPK1, LTBP3, AGBL1, CNOT10,
RNU6-1234P, LINC00160, TMCO2, ALOX12B, AC024451.4, MOV10, TMBIM1, MID1IP1, RN7SKP46, PPP1R13L, ECI2, SCGN, ENSG00000235021, RUNX2, CUZD1, AC022087.1, CENPB, ENSG00000280212, IFNA14, AL445645.1, GARIN4, CIMAP1B, CLCN3, CCDC125, RASL11A,
ENSG00000224816, POU4F3, FARSA-AS1, ADGRG3, ATP6AP1, IFNAR2, HNRNPA1P70, ADAD1, EPHA4, ENSG00000279069, CALCA, ENSG00000245526, AC092059.1, PTRH2, FUT1, LINC01483, TAOK2, FLJ12825, AL022328.1, MEIS1-AS2, ENSG00000274845, USP10, NAA15, ENSG00000254929, ENSG00000261965,
ADRB1, ENSG00000272663, MIR6738, METRN, APCDD1, NLRP7, RNVU1-21, FTLP19, ENSG00000279405, AC094104.1, ENSG00000230330, COX20, ARL14EPL, DRD5, SNORA74C-2, ALKAL1, ENSG00000253721, RNF167, ENSG00000271215, ABHD1, ZNF205, ENSG00000188002, RAD54L2, ENSG00000275017, ENSG00000232874,
PROZ, SMAD3, ENSG00000251368, ATP5POP1, TICAM2, CRYBA2, SULT1A2, ENSG00000253507, RNH1, EFR3A, LY6L, ACOT13, RUMY1, BCKDHB, KLF4, HCCAT5, AC130710.1, ENSG00000280070, MIR6745, ENSG00000266959, AC090679.2, LINC00606, FGF4, ENSG00000274397, SLAMF9,
ZNF841, AL356130.2, ENSG00000223377, NKX3-2, ZG16B, ENSG00000250309, GAPT, ATXN1, KLHL28, LOC100288001, PLEKHO2, ZDHHC16, AC004771.3, CADPS2, PTPN4, TUBG1, ZNF513, SLC36A3, NECAP2, EML5, PCBD2, LINC02721, ENSG00000250322, CDC40, NOP53,
AL355001.2, AC243829.1, PRSS30P, PPP1R26-AS1, ENSG00000227907, AC022695.3, PKM, TMEM51, ENSG00000271181, CAMK2G, DMTF1-AS1, RPS24, AGGF1, ENSG00000240914, NOC3L, FGFR3P3, TBC1D14, CYP3A52P, IGLVI-70, RNU6-880P, ENSG00000256594, ENSG00000258186, TEMN3-AS1, PPP1R13B, XTBD1P3
